# achromatopsia 6

Organism: Xenopus tropicalis
Source: Alliance of Genome Resources disease annotations
Evidence codes: IEA electronic annotation

A cone dystrophy that is characterized by reduced visual acuity, photoaversion, night blindness, and abnormal color vision and that has material basis in mutation in the gene encoding the gamma subunit of cone cGMP-phosphodiesterase (PDE6H) on chromosome 12p13.

Associated genes (1):
- pde6h (phosphodiesterase 6H): implicated via orthology, IEA based on PDE6H (Hsa)

Identifier: DOID:0081025
Synonyms: ACHM6; cone dystrophy with night blindness and supernormal rod responses, PDE6H-related; RCD3A; retinal cone dystrophy 3A
Parent terms: is a cone dystrophy; is a achromatopsia
